Compounds and their targets, DGIdb
Organism: Homo sapiens
Each line gives the genes, then the name.

DRD4 (inhibitor; GuideToPharmacology) -> SONEPIPRAZOLE
DRD4 (inhibitor; GuideToPharmacology) -> A-381393
DRD4 (inhibitor; GuideToPharmacology) -> ML398
DRD4 (inhibitor; GuideToPharmacology); USP1 (DTC); KCNH2 (DTC) -> L745870
DRD5 (agonist; ChEMBL); DRD1 (agonist; ChEMBL) -> TAVAPADON
DRD5 (agonist; GuideToPharmacology) -> BETA-ERGOCRIPTINE
DRD5 (agonist; GuideToPharmacology); DRD1 (agonist; GuideToPharmacology) -> SKF-76783
DRD5 (agonist; GuideToPharmacology); DRD1 (agonist; GuideToPharmacology) -> (+)-ADTN
DRD5 (agonist; GuideToPharmacology); DRD1 (agonist; GuideToPharmacology) -> N-PROPYLNORAPOMORPHINE
DRD5 (inhibitor; GuideToPharmacology); DRD1 (inhibitor; GuideToPharmacology); ADCY2 (inhibitor; GuideToPharmacology) -> SKF-83566
DSG3 (TdgClinicalTrial) -> DESMOGLEIN-3
DUT (TTD) -> DUTPASE/DPD INHIBITOR TAS-114
DYRK1A (TTD) -> PMID28766366-Compound-Scheme13INDY
DYRK1A (TTD) -> PMID28766366-Compound-Scheme15-1
DYRK1A (TTD) -> PMID28766366-Compound-Scheme1WO2011135259
DYRK1A (TTD) -> PMID28766366-Compound-Scheme27LeucettamineB
DYRK1A (TTD) -> PMID28766366-Compound-Scheme8NCGC-00010037
DYRK1A (TTD) -> PMID28766366-Compound-Scheme8NCGC-00185981
DYRK1A (TTD) -> PMID28766366-Compound-Scheme15-3
DYRK1A (TTD) -> PMID28766366-Compound-Scheme18
DYRK1A (TTD) -> PMID28766366-Compound-Scheme24-11H-pyrido[4,3-a]carbazole
DYRK1A (TTD) -> PMID28766366-Compound-Scheme6Pyrrolo[2,3-d]pyrimidines
DYRK1A (TTD) -> PMID28766366-Compound-Scheme12-2
DYRK1A (TTD) -> PMID28766366-Compound-Scheme15-2
DYRK1A (TTD) -> PMID28766366-Compound-Scheme24Paprotrain
DYRK1A (TTD) -> PMID28766366-Compound-Scheme27LeucettineL41
DYRK1A (TTD) -> PMID28766366-Compound-Scheme27LeucettineL41derivatives
DYRK1A (TTD) -> BENZIMIDAZOLE
DYRK1A (TTD) -> PMID28766366-Compound-Scheme11
DYRK1A (TTD) -> PMID28766366-Compound-Scheme12-1
DYRK1A (TTD) -> PMID28766366-Compound-Scheme12-3
DYRK1A (TTD) -> PMID28766366-Compound-Scheme12-4
DYRK1A (TTD) -> PMID28766366-Compound-Scheme23MPPDerivatives
DYRK1A (TTD) -> PMID28766366-Compound-Scheme8NCGC-00189310
DYRK1A (TTD); CLK1 (TTD); CLK2 (TTD) -> CDC2-LIKE KINASE INHIBITOR
DYRK1A (TTD); DYRK1B (TTD) -> PMID28766366-Compound-Scheme9EHT9851
DYRK1A (TTD); DYRK1B (TTD) -> PMID28766366-Compound-Scheme25-3
DYRK1A (TTD); DYRK1B (TTD) -> PMID28766366-Compound-Scheme2WO2012/098065upper
DYRK1A (TTD); DYRK1B (TTD) -> PMID28766366-Compound-Scheme7WO2012/098070upper
DYRK1A (TTD); DYRK1B (TTD) -> PMID28766366-Compound-Scheme9EHT1610
